# ctdp1

Organism: Danio rerio
Source: FishEnrichr library GO Biological Process 2018
Set type: genes annotated to a Gene Ontology biological process

Genes (53):
tcf20 med13a gtf2h3 tbx5a gtf2h1 zhx3b mecp2 taf4b stat5a cux1a per3 rgma sin3b ripply3 taf4 tcf12 ripply1 phf21ab tcf25 LOC101884037 cux1b bmp7b gtf2e1 tcf21 rgmb
sirt2 hsf2 si:ch73-299h12 cux2a hsf5 si:dkey-94l16 rxrga hsf1 dlx1a bmp7a med13b rfxank ets2 hsf4 gtf2h4 aatf ripply2 phf21aa cited2 cc2d1b cc2d1a gtf2h2 per2 mcrs1 ankra2
cux2b rgmd kat2a
